Organism: Xenopus laevis
Source: Alliance of Genome Resources disease annotations
Evidence codes: IEA electronic annotation

Associated genes (1):
- hhat.L (hedgehog acyltransferase L homeolog): implicated via orthology, IEA based on HHAT (Hsa)

Disease: chondrodysplasia-pseudohermaphroditism syndrome
A syndrome characterized by the clinical features of 46,XY complete gonadal dysgenesis in association with severe dwarfism with generalized chondrodysplasia.
Identifier: DOID:0060644
Synonyms: chondrodysplasia-disorder of sex development syndrome; chondrodysplasia pseudohermaphrodism syndrome; HHAT-RELATED CONDITION; Nivelon-Nivelon-Mabille syndrome; NNMS; pseudohermaphrodism and chondrodysplasia
Parent terms: is a syndrome; is a osteochondrodysplasia; is a 46, XY Disorders of Sex Development
